# ligand-gated monoatomic cation channel activity

Organism: Mus musculus
Source: Gene Ontology annotations
Aspect: molecular function
Evidence codes: IDA direct assay; IEA electronic annotation; ISO sequence orthology; ISS sequence or structural similarity

Enables the transmembrane transfer of an inorganic cation by a channel that opens when a specific ligand has been bound by the channel complex or one of its constituent parts.

Genes annotated directly (4):
- Best2 (bestrophin 2): enables, ISS; ISO
- Gria2 (glutamate receptor, ionotropic, AMPA2 (alpha 2)): enables, ISS; ISO
- Grik1 (glutamate receptor, ionotropic, kainate 1): enables, IEA
- P2rx4 (purinergic receptor P2X, ligand-gated ion channel 4): enables, IDA (occurs in lysosomal membrane) PMID:27477609

Further genes annotated to more specific terms (122):
Abcc9 Ano1 Ano10 Ano6 Aqp1 Asic1 Asic2 Asic3 Asic4 Asic5 Bnip1 Calhm1 Catsper1 Catsper2 Catsper4 Ccdc51 Chrna1 Chrna10 Chrna2 Chrna3 Chrna4 Chrna5 Chrna6 Chrna7 Chrna9
Chrnb1 Chrnb2 Chrnb3 Chrnb4 Chrnd Chrne Chrng Cnga1 Cnga2 Cnga3 Cnga4 Cngb1 Cngb3 Gria1 Gria3 Grik2 Grik3 Grik4 Grik5 Grin1 Grin2a Grin2b Grin2d Hcn1 Hcn2
Hcn4 Htr3a Htr3b Itpr1 Itpr2 Itpr3 Kcne2 Kcnh2 Kcnh3 Kcnh4 Kcnh6 Kcnh7 Kcnj1 Kcnj10 Kcnj11 Kcnj12 Kcnj13 Kcnj14 Kcnj15 Kcnj16 Kcnj2 Kcnj3 Kcnj4 Kcnj5 Kcnj6
Kcnj8 Kcnj9 Kcnk1 Kcnk18 Kcnma1 Kcnmb1 Kcnmb2 Kcnmb3 Kcnmb4 Kcnn1 Kcnn2 Kcnn3 Kcnn4 Kcnt1 Kcnt2 Mcoln1 Mcoln2 Mcoln3 P2rx1 P2rx2 P2rx3 P2rx5 P2rx6 P2rx7 Pex5l
Pkd1l3 Pkd2 Pkd2l1 Ryr1 Ryr2 Ryr3 Scnn1a Scnn1b Scnn1g Tmem38a Tmem63a Tmem63b Tmem63c Tpcn1 Tpcn2 Trpa1 Trpc3 Trpm2 Trpm4 Trpm5 Trpm8 Trpv1

Identifier: GO:0099094
Parent terms: is a monoatomic cation channel activity; is a ligand-gated monoatomic ion channel activity
Child terms with annotated genes: extracellularly ATP-gated monoatomic cation channel activity (7); intracellularly cyclic nucleotide-activated monoatomic cation channel activity (11); calcium-activated cation channel activity (26); intracellular sodium-activated potassium channel activity (2); inward rectifier potassium channel activity (27); ligand-gated sodium channel activity (17); acetylcholine-gated monoatomic cation-selective channel activity (16); serotonin-gated monoatomic cation channel activity (2); mitochondrial ATP-gated potassium channel activity (1); chloride-activated potassium channel activity (2); intracellularly phosphatidylinositol-3,5-bisphosphate-gated monatomic cation channel activity (3); ligand-gated calcium channel activity (30)
